GO term: apoptotic nuclear changes
Species: Rattus norvegicus
Database: Gene Ontology annotations
Description: Alterations undergone by nuclei at the molecular and morphological level as part of the execution phase of apoptosis.
Identifier: GO:0030262
Parent terms: is a cellular component disassembly involved in execution phase of apoptosis
Child terms with annotated genes: apoptotic DNA fragmentation (12); apoptotic chromosome condensation (6); nuclear fragmentation involved in apoptotic nuclear change (1)
Aspect: biological process
Evidence codes: IEA electronic annotation; IMP mutant phenotype; ISO sequence orthology; ISS sequence or structural similarity

Genes annotated directly (8):
- Acvr1c (activin A receptor type 1C): involved in, ISO
- Blcap (BLCAP, apoptosis inducing factor): involved in, IEA; ISO
- Cd24 (CD24 molecule): acts upstream of or within, ISO
- Cdk5rap3 (CDK5 regulatory subunit associated protein 3): involved in, ISS; ISO
- Col6a1 (collagen type VI alpha 1 chain): acts upstream of or within, ISO
- Dedd2 (death effector domain containing 2): involved in, IEA; ISO
- Hnf1a (HNF1 homeobox A): involved in, IMP PMID:20841353
- Sharpin (SHANK-associated RH domain interactor): acts upstream of or within, ISO

Further genes annotated to more specific terms (17):
- Endog (endonuclease G)
- Kdm4a (lysine demethylase 4A)
- Dnase1l3 (deoxyribonuclease 1L3)
- Ern2 (endoplasmic reticulum to nucleus signaling 2)
- Dffa (DNA fragmentation factor subunit alpha)
- Gper1 (G protein-coupled estrogen receptor 1)
- Dnase2b (deoxyribonuclease 2 beta)
- Dnase2 (deoxyribonuclease 2, lysosomal)
- Acin1 (apoptotic chromatin condensation inducer 1)
- Top2a (DNA topoisomerase II alpha)
- Vps54 (VPS54 subunit of GARP complex)
- Exog (exo/endonuclease G)
- Cck (cholecystokinin)
- Foxl2 (forkhead box L2)
- Dffb (DNA fragmentation factor subunit beta)
- Nme1 (NME/NM23 nucleoside diphosphate kinase 1)
- Blvra (biliverdin reductase A)
